RP11-972P1.8
Homo sapiens, miEAA, NPInter mature

microRNAs (2):
- hsa-miR-455-3p
- hsa-miR-218-1-3p
